# metanephric mesenchymal cell differentiation

Organism: Gallus gallus
Source: Gene Ontology annotations
Aspect: biological process
Evidence codes: IEA electronic annotation; ISS sequence or structural similarity

The process in which relatively unspecialized cells acquire specialized structural and/or functional features that characterize the mesenchymal cells of the metanephros as it progresses from its formation to the mature state.

Genes annotated directly (2):
- OSR1 (odd-skipped related transciption factor 1): involved in, IEA
- TCF21 (transcription factor 21): involved in, ISS

Identifier: GO:0072162
Parent terms: is a mesenchymal cell differentiation involved in kidney development; part of metanephric mesenchyme development
